mitotic actomyosin contractile ring, distal actin filament layer
Candida albicans SC5314, Gene Ontology annotations

The region of the mitotic actomyosin ring containing actin filaments and cross linkers, myosin motors, and connections to the plasma membrane through the intermediate layer. It is further from the plasma membrane than the intermediate layer which it is adjacent to.

Identifier: GO:0120106
Synonyms: actomyosin contractile ring, distal actin filament layer
Parent terms: is a cellular anatomical structure; part of mitotic actomyosin contractile ring
Aspect: cellular component
Evidence codes: IEA electronic annotation

Genes annotated directly (3):
- ACT1 (actin): located in, IEA
- BMH1 (14-3-3 family protein): located in, IEA
- SAC6 (fimbrin): located in, IEA
